Organism: Homo sapiens
Source: Enrichr library Jensen DISEASES Curated 2025
Set type: genes associated with a disease
Resource: http://diseases.jensenlab.org/

Genes (9):
SEC23B, WWP1, SDHC, SDHB, AKT1, SDHD, KLLN, PIK3CA, PTEN

Gene set: COWDEN SYNDROME
